SMOX
Homo sapiens, Harmonizome dataset Pathway Commons Protein-Protein Interactions

spermine oxidase. Polyamines are ubiquitous polycationic alkylamines which include spermine, spermidine, putrescine, and agmatine. These molecules participate in a broad range of cellular functions which include cell cycle modulation, scavenging reactive oxygen species, and the control of gene expression. These molecules also play important roles in neurotransmission through their regulation of cell-surface receptor activity, involvement in intracellular signalling pathways, and their putative roles as neurotransmitters. This gene encodes an FAD-containing enzyme that catalyzes the oxidation of spermine to spermadine and secondarily produces hydrogen peroxide. Multiple transcript variants encoding different isoenzymes have been identified for this gene, some of which have failed to demonstrate significant oxidase activity on natural polyamine substrates. The characterized isoenzymes have distinctive biochemical characteristics and substrate specificities, suggesting the existence of additional levels of complexity in polyamine catabolism. [provided by RefSeq, Jul 2012] (NCBI Entrez Gene Database, 54498)

Link: http://www.ncbi.nlm.nih.gov/gene/54498
Set type: interacting protein
Association: protein-protein associations from low-throughput or high-throughput protein-protein interaction data
Measurement: association by data aggregation

Genes (1):
- UBC (ubiquitin C)
